Conn's syndrome
Homo sapiens, Enrichr library Rare Diseases AutoRIF ARCHS4 Predictions

Set type: genes associated with a disease
Resource: https://amp.pharm.mssm.edu/geneshot/

Genes (200):
RAB5B, PLXND1, CLPTM1, PTPN23, TMEM63B, DNM2, GPT, LRP5, KCNQ1, CD81, RUSF1, C2, PXDC1, MINK1, PKHD1, CAMTA2, PLXNB2, C3, CES2, SLC9A3, DNAJB2, MGAT4B, NBL1, SULT2A1, NCOR2,
MYO1D, ATRN, PACSIN2, NDST1, FABP1, NAT8, AGPAT3, TP53INP2, MAOB, TMEM259, SCAF1, LYVE1, ESRRA, PTPRH, PIP5K1C, GRAMD4, UPF1, PLEKHM2, LAMB2, SRC, CTSA, SLC34A1, GAA, SORBS3, OGDH,
FURIN, ALDH4A1, MAOA, HDLBP, CTNND1, GNS, FOSL2, CEP170B, RHOB, RP11-958N24.1, SREBF2, CRAT, ALDH2, P4HB, PCK2, PCK1, RAP1GAP, CYS1, EPS8L2, ARHGEF10L, MTARC2, TMT1A, GLUD1, ARHGEF11, KIF1C,
GASK1B, SBF1, SCARB1, GJB1, NUCB1, UMOD, SUPT6H, MLEC, SNX9, RAB5C, LRP1, CYP21A2, SIRPA, COBLL1, SMG5, HNF4A, EGF, EPAS1, CHMP4B, UGT2B7, MGAT1, ADH1C, H6PD, OAF, ABCD1,
NR1H4, BCL2L2, ZSWIM8, NECTIN2, PTH1R, SLC39A7, ADIPOR2, TPCN1, ATN1, KCNJ1, C1orf115, SEC16B, HSD11B2, ALDH3A2, SELENOP, TNS3, AQP2, TOLLIP, ANAPC2, PDXK, CFB, MAPKAPK2, EPHX1, ENTPD5, INF2,
SDF4, SLC39A14, TMEM37, PCYT2, TJP2, ANPEP, TAOK2, CDC42BPB, KIAA2013, PPP1R12C, CLCNKA, C4A, CLCN7, CYP4F12, TGOLN2, C4B, GAK, TMBIM1, SEC61A1, TNS2, NAGLU, TSPAN9, FOXO4, GRINA, SLC23A2,
AOX1, TOM1L2, RARRES2, PPP6R2, ST3GAL4, POR, SPSB1, EPB41L3, C7, SPTBN1, NOMO1, PPARD, KIFC3, TBC1D9B, SLC12A4, CERS2, ILRUN, APOE, ACADVL, LAMP1, MST1L, NFE2L1, NR5A1, CRYL1, DAB2IP,
SURF4, GATM, PLCB3, PC, CDH16, RRBP1, CLUH, MOGS, LDHD, GNA11, ZDHHC5, NR1I2, SLC38A10, ZC3H7B, ATP1A1, ENTPD6, CYP27A1, SLC22A12, TMEM127, SLC4A2, REXO1, KNG1, PNPLA6, TOM1, SLC12A1
